Organism: Homo sapiens
Source: Enrichr library UK Biobank GWAS v1
Set type: genes mapped to variants associated with a trait
Resource: https://www.ukbiobank.ac.uk/tag/gwas/

Genes (9):
WLS, LRP5, MAGEB16, AQP1, MEPE, AKAP11, CTNNB1, WNT16, PPP6R3

Gene list: Self-reported osteoporosis 20002 1309
